XRCC6 (Homo sapiens): relations recorded in MSigDB transcription factor motif sets

XRCC6 has its expression controlled by CREB1; GATA1; GTF3A; HNF4A; LEF1; SP1; SREBF1.